Organism: Mus musculus (genes given as human orthologs)
Source: Harmonizome dataset MPO Gene-Phenotype Associations
Set type: phenotype
Association: gene-phenotype associations from phenotyping studies of knockout mice
Measurement: association by various assays depending on phenotype

Genes (9):
- ALX1 (ALX homeobox 1)
- APAF1 (apoptotic peptidase activating factor 1)
- FGFR2 (fibroblast growth factor receptor 2)
- FOXC2 (forkhead box C2)
- GLI2 (GLI family zinc finger 2)
- IRF6 (interferon regulatory factor 6)
- LMO4 (LIM domain only 4)
- PTCH1 (patched 1)
- TMEM107 (transmembrane protein 107)

Gene list: absent presphenoid bone
absence of the anterior part of the body of the sphenoid bone in front of the basisphenoid; it is usually a separate bone in the young or fetus, but becomes a part of the sphenoid in the adult (Mammalian Phenotype Ontology, MP_0004449)
Link: http://www.informatics.jax.org/searches/Phat.cgi?id=MP:0004449
